Organism: Homo sapiens
Source: Rat Genome Database disease ontology annotations
Further genes annotated only to more specific terms: 1738
Evidence codes: EXP inferred from experiment; IAGP association of genotype and phenotype; IDA direct assay; IEP expression pattern; IMP mutant phenotype; ISO sequence orthology; ISS sequence or structural similarity

Genes annotated directly (83):
- ABCC4 (ATP binding cassette subfamily C member 4 (PEL blood group)): EXP from CTD PMID:29382564
- AFF4 (ALF transcription elongation factor 4): EXP from CTD PMID:25730767
- AGT (angiotensinogen): EXP from CTD PMID:22982863
- APBB2 (amyloid beta precursor protein binding family B member 2): severity, IAGP PMID:23384821
- APOC3 (apolipoprotein C3): IAGP PMID:19424489
- APOE (apolipoprotein E): EXP from CTD PMID:18239197
- APP (amyloid beta precursor protein): EXP from CTD PMID:17406652; IDA PMID:17536186; IMP PMID:19101630
- BCHE (butyrylcholinesterase): EXP from CTD PMID:12003252
- BDNF (brain derived neurotrophic factor): IAGP PMID:23517654 | treatment, ISO PMID:22948091
- CAPN2 (calpain 2): EXP from CTD PMID:31672664
- CARTPT (CART prepropeptide): ISO PMID:30825582
- CDK5R1 (cyclin dependent kinase 5 regulatory subunit 1): EXP from CTD PMID:17581637
- CHRNA7 (cholinergic receptor nicotinic alpha 7 subunit): ameliorates, ISO PMID:19158670
- CNR1 (cannabinoid receptor 1): EXP from CTD PMID:29294249
- COMT (catechol-O-methyltransferase): EXP from CTD PMID:17123785; ISS from MouseDO | severity, IAGP PMID:16542182 | susceptibility, IAGP PMID:31301644
- CRH (corticotropin releasing hormone): EXP from CTD PMID:16039799
- CRNDE (colorectal neoplasia differentially expressed): EXP from CTD PMID:36263453
- CSF3 (colony stimulating factor 3): treatment, IDA PMID:20410588
- CYP2D6 (cytochrome P450 family 2 subfamily D member 6 (gene/pseudogene)): ISO from CTD PMID:20727252
- DBN1 (drebrin 1): IEP PMID:16783169; ISO PMID:21440628
- DMD (dystrophin): severity, IAGP PMID:24265581
- DRD2 (dopamine receptor D2): EXP from CTD PMID:19910723
- DRD3 (dopamine receptor D3): EXP from CTD PMID:15619116
- EIF2S1 (eukaryotic translation initiation factor 2 subunit alpha): EXP from CTD PMID:17406652
- EPHB2 (EPH receptor B2): IEP PMID:23314923
- EPO (erythropoietin): EXP from CTD PMID:20833152
- FGF14 (fibroblast growth factor 14): EXP from CTD PMID:26089778
- FGF2 (fibroblast growth factor 2): IDA PMID:17955369
- FMR1 (fragile X messenger ribonucleoprotein 1): EXP from CTD PMID:22043169
- FOSB (FosB proto-oncogene, AP-1 transcription factor subunit): EXP from CTD PMID:24067299
- GDI1 (GDP dissociation inhibitor 1): ISO PMID:18829665
- GRIA1 (glutamate ionotropic receptor AMPA type subunit 1): treatment, ISO PMID:23949198
- GRIN1 (glutamate ionotropic receptor NMDA type subunit 1): ISO PMID:26656067
- GRIN2A (glutamate ionotropic receptor NMDA type subunit 2A): ISO PMID:26656067
- GRIN2B (glutamate ionotropic receptor NMDA type subunit 2B): ISO PMID:26656067
- GSK3B (glycogen synthase kinase 3 beta): EXP from CTD PMID:24634145
- HDAC2 (histone deacetylase 2): ISO PMID:22388814
- HTR2A (5-hydroxytryptamine receptor 2A): EXP from CTD PMID:29294249
- HTR7 (5-hydroxytryptamine receptor 7): ISO PMID:21558435
- IGF2 (insulin like growth factor 2): EXP from CTD PMID:21270887
- IL4 (interleukin 4): treatment, ISO PMID:24713401
- INS (insulin): EXP from CTD PMID:21911655
- IRAK1 (interleukin 1 receptor associated kinase 1): treatment, ISO PMID:22277195
- LAMB2 (laminin subunit beta 2): EXP from CTD PMID:30226399
- LAMP2 (lysosome associated membrane protein 2): ISO PMID:29720683
- LEPR (leptin receptor): EXP from CTD PMID:35192202
- MAOA (monoamine oxidase A): EXP from CTD PMID:24402517
- MAP3K5 (mitogen-activated protein kinase kinase kinase 5): ISO PMID:24371084
- MAPK14 (mitogen-activated protein kinase 14): ISO PMID:24371084
- MAPT (microtubule associated protein tau): EXP from CTD PMID:24556215; ISO PMID:24335173; ISO PMID:24978200; 3 more | treatment, ISO PMID:24484683
- MEG3 (maternally expressed 3): EXP from CTD PMID:35164634
- MET (MET proto-oncogene, receptor tyrosine kinase): EXP from CTD PMID:20080979
- MMP3 (matrix metallopeptidase 3): ISO PMID:22363061
- MMP9 (matrix metallopeptidase 9): ISO PMID:22363061
- MT1X (metallothionein 1X): ISO from CTD PMID:18226494
- MT2A (metallothionein 2A): ISO from CTD PMID:18226494
- NKAIN2 (sodium/potassium transporting ATPase interacting 2): sexual dimorphism, IAGP PMID:34099189
- NR0B2 (nuclear receptor subfamily 0 group B member 2): EXP from CTD PMID:29382564
- NR3C1 (nuclear receptor subfamily 3 group C member 1): ISO PMID:22971526
- NTRK2 (neurotrophic receptor tyrosine kinase 2): treatment, ISO PMID:22948091
- OIP5-AS1 (OIP5 antisense RNA 1): EXP from CTD PMID:36000339
- OTC (ornithine transcarbamylase): EXP from CTD PMID:8778603
- OXTR (oxytocin receptor): EXP from CTD PMID:20347913
- PHLDA1 (pleckstrin homology like domain family A member 1): EXP from CTD PMID:36155068
- PINK1 (PTEN induced kinase 1): EXP from CTD PMID:36804394
- PPARG (peroxisome proliferator activated receptor gamma): susceptibility, IAGP PMID:18639367
- PRKN (parkin RBR E3 ubiquitin protein ligase): treatment, ISO PMID:28532818
- PSEN1 (presenilin 1): EXP from CTD PMID:26945731
- PTGS2 (prostaglandin-endoperoxide synthase 2): EXP from CTD PMID:12410334
- RAB40AL (RAB40A like): EXP from CTD PMID:22581972
- SETD7 (SET domain containing 7, histone lysine methyltransferase): EXP from CTD PMID:35187972
- SLC10A2 (solute carrier family 10 member 2): EXP from CTD PMID:29382564
- SLC1A1 (solute carrier family 1 member 1): EXP from CTD PMID:22575539
- SLC4A10 (solute carrier family 4 member 10): EXP from CTD PMID:18413482
- SLC51A (solute carrier family 51 member A): EXP from CTD PMID:29382564
- SLC51B (SLC51 subunit beta): EXP from CTD PMID:29382564
- SLC6A4 (solute carrier family 6 member 4): EXP from CTD PMID:23209555
- SMAD4 (SMAD family member 4): EXP from CTD PMID:22158539
- TSC1 (TSC complex subunit 1): EXP from CTD PMID:18067135
- VIP (vasoactive intestinal peptide): EXP from CTD PMID:8208360
- WDR48 (WD repeat domain 48): EXP from CTD PMID:36047109
- ZIC2 (Zic family zinc finger 2): ISO PMID:22355535
- ZNF41 (zinc finger protein 41): EXP from CTD PMID:14628291

Disease: cognitive disorder
A disease of mental health that affects cognitive functions including memory processing, perception and problem solving.
Identifier: DOID:1561
Synonyms: Clerambault syndrome; cognition disorder; Cognition Disorders; cognitive disease; Delirium, Dementia, Amnestic, Cognitive Disorders; Kandinsky Syndrome
Parent terms: is a disease of mental health
Child terms with annotated genes: X-linked female-restricted neurodegenerative disorder with Parkinsonism and cognitive impairment (1); Huntington's disease-like 2 (1); hereditary spastic paraplegia 75 (1); amnestic disorder (27); Huntington's disease (149); dementia (674); alexia (1); anxiety disorder (497); psychotic disorder (507); mood disorder (559); subacute delirium (32); LANGUAGE DELAY AND ATTENTION DEFICIT-HYPERACTIVITY DISORDER/COGNITIVE IMPAIRMENT WITH OR WITHOUT CARDIAC ARRHYTHMIA (1); Consciousness Disorders (85); Cognitive Dysfunction (506); Auditory Perceptual Disorders (2); CHOPS Syndrome (1); Cognitive Impairment with or Without Cerebellar Ataxia (1); ATAXIA, PROGRESSIVE SEIZURES, MENTAL DETERIORATION, AND HEARING LOSS (1)
